cardiolipin binding
Macaca mulatta, Gene Ontology annotations

Binding to cardiolipin.

Identifier: GO:1901612
Parent terms: is a phosphatidylglycerol binding
Aspect: molecular function
Evidence codes: IBA biological aspect of ancestor; IEA electronic annotation; ISS sequence or structural similarity

Genes annotated directly (2):
- RPE65 (retinoid isomerohydrolase RPE65): enables, ISS
- PLEKHN1 (pleckstrin homology domain containing N1): enables, IBA; IEA

Genes annotated directly: enables, IEA (8):
ATP8B1 STOML2 GSDMD SPATA18 MME OPA1 GSDME UCP1
